Organism: Rattus norvegicus
Source: Rat Genome Database, Mammalian Phenotype annotations

Genes whose perturbation gives this phenotype (1):
- Kit (KIT proto-oncogene receptor tyrosine kinase): PMID:1912576

Phenotype: diluted coat color
a coat color that appears lighter in intensity or paler than normal
Identifier: MP:0000371
Synonyms: dilute coat; diluted coat colour; light coat color; light coat colour; pale coat color; pale coat colour
Parent terms: is a abnormal coat/hair pigmentation
